ZNF853 (zinc finger protein 853)
Homo sapiens, ChEA3 tissue library, endocrine glands

Content: genes co-expressed with the factor in samples of this tissue

Co-expressed genes (300):
OVOL2, SACK1H, SLC25A23, ARHGEF35, TMEM129, RNF187, ZC3H7B, ABCA3, JUP, NDFIP1, TXNDC11, CYP39A1, CDC50B, ENPP5, KLF13, RAB11B, CAPN1, GNL1, C1orf210, RPS6KA2, GRIK5, MFSD6L, ZBTB42, RPL22, TMEM121,
PDGFRL, ELMO3, TMEM125, GPRIN2, SLC66A2, BCR, TM9SF2, DNAJB2, GIT1, ZER1, CRB3, LRP5, TMEM238, PNMA6A, NMNAT3, WBP1L, KDF1, RBM15B, CYGB, ACE2, CCNO, TNRC18, MYH14, EFCC1, ZNF865,
PIP5K1C, MBTPS1, CCDC92, SAP30L, HTATSF1, ABHD12, CENPB, PKP3, ZFP36L2, NUDT8, SLC48A1, PAFAH1B1, BCAM, PPARD, CDS1, SNTA1, CBX7, PRSS8, SCNN1B, CLDN7, PARD6G, SPINT2, CLDN4, SPRYD3, TOP2B,
EIF3C, PICK1, SCARF2, ISM1, TMEM9B, VANGL2, TNK1, ADGRL1, DAG1, POU2AF3, GAL3ST3, AGAP3, TMEM50B, TEX261, EIF3L, GGT7, MYO5B, ST6GALNAC2, FBXW4, AP1M2, SSH3, FBXL16, RP4-669L17.8, ZBTB4, LPAR2,
ARHGEF5, ZNF784, SLC38A10, PRKX, HNRNPUL2, RXRA, STX12, PEF1, SLAIN1, GGTLC3, THEM6, MVB12B, INPP5J, KCTD8, METRNL, ST14, GJD3, TBX1, AFAP1L2, SORBS3, RETREG2, RAB25, PDXK, SDC2, ZMYND11,
DMRT3, PRAG1, CCNI, TOM1L2, FURIN, EPB41L4B, FMOD, NAP1L2, ERBB2, ANXA9, DNAJC14, AGPAT1, PFKL, TMBIM1, PPP1R14C, IGSF8, TRIM8, AC078899.1, DGCR2, LEMD2, TUSC1, TMEM141, ZBTB22, SEPHS1, HNRNPA0,
RAB11FIP3, CTSZ, TRADD, CCDC85A, P2RY2, IGIP, RAI1, STARD7, KRTCAP3, ZFPM1, LSR, SARAF, DDR1, AKAP1, CDC42BPB, IQCK, PDAP1, PGRMC2, ZDHHC1, PEX5, COL23A1, MMP15, ECI1, SYNDIG1, CDIPT,
HIRA, ADD1, SDF4, SORT1, PPM1J, BOK, CASZ1, CDC42EP5, RNF38, AC005943.2, NFIC, EPCAM, CNKSR1, CRYAB, ZBED2, CLIC3, TTC9, IFT140, N4BP3, LLGL2, WRNIP1, HOMER3, PTPA, SRP68, DYNC2I2,
TLE5, SMARCB1, CLDN3, KRT8, CSRP1, PRSS16, RUSF1, PRMT3, FRS3, TCEAL2, APH1A, RCAN2, ESAM, CUX1, SH3D19, PCK2, IL1RN, NXPH3, BCL2L2, ABHD15, TICAM1, ARHGAP39, LLNLF-173C4.1, LMBRD1, ERLIN2,
EFEMP2, SLC43A3, RPS3A, CSNK1D, AIF1L, TOM1L1, TSPAN1, CAMSAP3, SIGIRR, KDM4B, RP5-1187M17.10, PRDM16, SARS1, GPR107, ZNF575, IQCE, FOXE1, PRKCSH, MAGEE2, COPZ2, BCL2, TBC1D9B, B3GNT9, NFE2L1, CHST14,
USP20, CHPF, C16orf96, WFS1, PERP, ID4, KLHL22, ARHGEF16, USF2, MTARC2, DSTN, UCK1, GAS6, DMTN, WWOX, GPX3, KIF1C, ANXA11, RBBP9, CAV2, CCDC6, HSD17B4, CMTM4, TPD52, TJP3,
TRAPPC9, TOMM20, CLDN23, LRPAP1, DYNLRB2, CAPNS1, SPINT1, CHMP3, FRAT1, STK24, IFTAP, MLF2, FOLR1, MXD4, N4BP1, TLE2, MAP2, PDE4A, SLC22A17, GSPT2, NOP53, IRF6, SH3BGRL2, FKBP8, WFDC2
